Organism: Mus musculus
Source: miEAA, miRTarBase mature

microRNAs (11):
mmu-miR-210-3p, mmu-miR-466d-5p, mmu-miR-466f, mmu-miR-466h-5p, mmu-miR-466i-5p, mmu-miR-466j, mmu-miR-466k, mmu-miR-466l-5p, mmu-miR-466m-5p, mmu-miR-466n-5p, mmu-miR-669m-5p

microRNA set: Lcp2
